# Chromosome UScaf2610

Organism: Sus scrofa
Source: miEAA, miRBase Chromosomes mature

microRNAs (1):
ssc-miR-486
